abnormal biosynthetic process
Xenopus tropicalis, Xenbase phenotype annotations

Abnormal biosynthetic process.

Identifier: XPO:0141778

Genes whose perturbation gives this phenotype (3):
- chst3 (carbohydrate (chondroitin 6) sulfotransferase 3): morpholino injection PMID:36998246
- chst1 (carbohydrate (keratan sulfate Gal-6) sulfotransferase 1): morpholino injection PMID:36998246
- chst5 (carbohydrate (N-acetylglucosamine 6-O) sulfotransferase 5): morpholino injection PMID:36998246
